Term: microcephaly
Species: Homo sapiens
Database: DISEASES (Jensen lab), knowledge channel; confidence from 1 to 5
Description: A congenital nervous system abnormality that is characterized by a significantly smaller than normal head in infants.
Identifier: DOID:10907
Synonyms: Congenital microcephaly; Microcephalies; microcephalus; microencephaly; Severe Congenital Microcephalies; Severe Congenital Microcephaly
Parent terms: is a congenital nervous system abnormality; is a Malformations of Cortical Development, Group I; is a Craniofacial Abnormalities
Child terms with annotated genes: PHGDH deficiency (1); Feingold syndrome (3); Mowat-Wilson syndrome (1); Christianson syndrome (1); primary microcephaly (8); mandibulofacial dysostosis, Guion-Almeida type (1); microcephaly, seizures, and developmental delay (1); mosaic variegated aneuploidy syndrome (3); Kaufman oculocerebrofacial syndrome (1); Cohen syndrome (1); lissencephaly 3 (2); Microcephalic Osteodysplastic Primordial Dwarfism (1); Microcephaly, Growth Restriction, and Increased Sister Chromatid Exchange (1)

Genes annotated directly: confidence 4, UniProtKB-KW (29):
NCAPD2, TRAPPC14, CTU2, PDCD6IP, PCDH12, CIT, CDK6, COPB2, CENPE, CEP135, TUBGCP4, NCAPD3, ZNF335, RRP7A, NUP37, BUB1, PNKP, WDFY3, PRUNE1, ANKLE2, NCAPH, TCF4, LMNB2, PHC1, SASS6,
MFSD2A, KIF14, LMNB1, QARS1

Genes annotated directly: confidence 5, MedlinePlus | confidence 4, UniProtKB-KW (8):
ASPM CDK5RAP2 CEP152 CPAP KNL1 MCPH1 STIL WDR62

Further genes annotated to more specific terms (16):
- AADAC (arylacetamide deacetylase)
- BLM (BLM RecQ like helicase)
- BUB1B (BUB1 mitotic checkpoint serine/threonine kinase B)
- CEP57 (centrosomal protein 57)
- EFTUD2 (elongation factor Tu GTP binding domain containing 2)
- MIR17HG (miR-17-92a-1 cluster host gene)
- MYCN (MYCN proto-oncogene, bHLH transcription factor)
- PCNT (pericentrin)
- PHGDH (phosphoglycerate dehydrogenase)
- RELN (reelin)
- SLC9A6 (solute carrier family 9 member A6)
- TRIP13 (thyroid hormone receptor interactor 13)
- TUBA1A (tubulin alpha 1a)
- UBE3B (ubiquitin protein ligase E3B)
- VPS13B (vacuolar protein sorting 13 homolog B)
- ZEB2 (zinc finger E-box binding homeobox 2)
